Organism: Candidozyma auris
Source: Gene Ontology annotations
Aspect: biological process
Evidence codes: IEA electronic annotation

Genes annotated directly (1):
- B9J08_002497: acts upstream of or within, IEA

GO term: response to mitotic DNA integrity checkpoint signaling
A process that occurs in response to signals generated as a result of mitotic DNA integrity checkpoint signaling.
Identifier: GO:1990820
Synonyms: response to signal involved in mitotic DNA integrity checkpoint
Parent terms: is a response to DNA integrity checkpoint signaling; is a response to mitotic cell cycle checkpoint signaling
